# Lentivirus Infections

Organism: Homo sapiens
Source: Rat Genome Database disease ontology annotations
Evidence codes: EXP inferred from experiment

Virus diseases caused by the Lentivirus genus. They are multi-organ diseases characterized by long incubation periods and persistent infection.

Genes annotated directly (3):
- IRAK1 (interleukin 1 receptor associated kinase 1): EXP from CTD PMID:26937033
- MIR150 (microRNA 150): EXP from CTD PMID:26937033
- MIR190B (microRNA 190b): EXP from CTD PMID:26937033

Further genes annotated to more specific terms (208):
ABCB1, ABCE1, ADIPOQ, ADRB2, ADRB3, AGTR1, AGTR2, AICDA, ALB, ALYREF, APH1B, APOA1, APP, ARAP3, ARHGAP4, ARHGAP44, ARHGDIA, ARHGDIB, ATM, BACE1, BAG3, BAX, BCL2, BIRC2, BIRC3,
BST2, C3, CCL11, CCL2, CCL3, CCL3L1, CCL4, CCL4L2, CCL5, CCR2, CCR3, CCR5, CCT3, CCT5, CCT7, CD163, CD209, CD274, CD28, CD4, CD40, CD40LG, CD68, CD8A, CDC42,
CDK5, CDKN1A, CLEC4M, CLIC1, COPS6, CR2, CRP, CX3CR1, CXCL10, CXCL12, CXCL8, CXCR1, CYP2B6, DDX1, DDX3X, DNAJC7, EGF, EIF3B, EIF4A1, EIF4EBP1, EIF6, EMG1, EPHB2, EPO, ERCC2,
FAS, FCER2, FCGR3A, GADD45A, GC, GRPEL1, GTF3A, HDGF, HLA-A, HLA-B, HLA-C, HLA-DQA1, HLA-DQB1, HLA-DRA, HLA-DRB1, HP, HSP90AA1, HSP90AB1, HSPA9, HSPB1, HSPD1, HSPH1, IDO1, IFNA1, IFNG,
IFNL4, IGF2, IL10, IL15, IL17D, IL18, IL1A, IL1B, IL2, IL21, IL21R, IL27, IL2RA, IL32, IL6, ILF2, INSR, IPO7, IRS1, KIR2DL1, KIR2DS4, KIR3DL1, KIR3DS1, KLRK1, KMT2E,
KPNB1, LCK, LEPR, LMNA, LYN, MAP2, MAZ, MBL2, MDM2, MFN1, MKI67, MMP1, MTOR, MYH9, NCR1, NCR3, NEFL, NEFM, NOTCH4, NPHS1, NPY, NUP88, NUTF2, ODC1, OGG1,
OLIG2, OPRM1, PDCD1, PDGFB, PLA2G2A, PLAUR, POMC, PPIA, PPIB, PRF1, PRPF8, PSMA4, PSMA5, PSMA6, PSMB10, PSMB4, PSMC3, PSMC5, PSMD13, PSMD3, PSMD6, PSMD8, PSME1, PSME2, PSME3,
PSME4, PTCH1, RAB11B, RAB32, RAN, RANBP1, SELP, SERPINA1, SF3A3, SFPQ, SIGMAR1, SIRT1, SLC11A1, SLC6A4, SNRPD3, SOCS1, SOCS3, SRF, SRSF1, SRSF9, STING1, TAF9, TLR3, TNF, TNFRSF1A,
TNFRSF1B, TNFRSF8, TREM1, TRIM5, U2AF1, VDR, YY1, ZMPSTE24

Identifier: DOID:9005091
Synonyms: Lentivirus infection
Parent terms: is a Retroviridae Infections
Child terms with annotated genes: human immunodeficiency virus infectious disease (208)
